Organism: Caenorhabditis elegans
Source: WormEnrichr library GO Biological Process AutoRIF Predicted zscore
Set type: genes predicted for the term from their co-expression with genes already linked to it

Genes (199):
nte-1, btf-1, spt-5, ecps-1, ubr-5, K04C2.2, bltp-2, rbc-2, pezo-1, lrk-1, ten-1, snrp-200, Y54E2A.4, let-765, set-16, znfx-1, rha-2, Y54E10A.11, ttc-37, ears-1, toe-1, let-711, alkb-8, vps-50, pro-3,
tra-2, T14B4.1, pad-1, gcn-2, Y39A1A.22, daf-2, Y71F9B.6, ced-7, zyg-9, F55F10.1, par-4, dgk-4, gcn-1, H05C05.1, ints-1, ZK688.5, vars-1, T24B8.7, R148.3, cogc-1, Y60A3A.11, rod-1, trpp-11, scpr-1, vps-13D,
lin-13, vps-11, adpr-1, gyf-1, cand-1, picd-1, mdt-17, met-2, plx-1, npp-3, pmr-1, attf-3, Y92H12A.5, F10G7.10, dhc-1, cyk-3, aspm-1, dapk-1, ctps-1, let-716, mig-38, cip-2A, top-3B, hgap-2, marc-6,
phka-1, fln-1, tftc-1, ama-1, fhip-1, atl-1, rike-1, dcaf-1, C28H8.3, ego-2, depd-5, F54B3.1, npp-6, pqn-87, mma-1, unc-40, npp-14, T07F8.1, Y79H2A.3, mon-2, Y71G12B.13, npp-12, trpp-8, soap-1, gex-3,
atm-1, Y48C3A.20, lars-1, him-1, psme-4, xpd-1, hum-2, vps-13A, scc-2, F39C12.1, rde-12, F09E5.10, ddx-19, hpo-11, cpsf-1, F46F11.1, rig-4, uso-1, dock-11, lin-49, smg-1, Y75B8A.13, iars-1, sax-2, nsun-2,
epg-5, sfa-1, magu-1, lrp-2, pifk-1A, gei-8, R06F6.8, trr-1, vps-15, mel-28, vps-8, smc-4, snf-6, tat-5, cmtr-1, cua-1, tcer-1, apc-17, rhgf-3, lpd-3, B0511.12, phkg-1, trm-2A, pole-1, pld-1,
rbc-1, rpoa-1, ttc-7, sdc-3, ubr-1, pek-1, npp-21, smgl-1, lst-6, ubr-4, R05D3.12, sqv-6, tbc-9, vab-10, denn-4, zfr-1, gop-1, F48E8.4, sel-2, larp-1, utp-20, rme-8, snx-13, mtm-10, ssl-1,
phkb-1, vps-18, prp-8, ppk-3, hecd-1, egl-45, Y46E12BL.2, mrck-1, Y45F10D.7, scyl-1, daf-8, eel-1, nmy-2, smc-3, vps-54, hpo-27, rrf-3, cls-2, agef-1, let-363, chc-1, kdin-1, C05D11.1, wdfy-3

Gene list: positive regulation of ATPase activity (GO:0032781)
